NONHSAG043703
Homo sapiens, miEAA, NPInter mature

microRNAs (4):
hsa-miR-371a-3p, hsa-miR-1298-5p, hsa-miR-4644, hsa-miR-382-5p
